GO term: acetolactate synthase regulator activity
Species: Schizosaccharomyces pombe
Database: Gene Ontology annotations
Description: Binds to and modulates the activity of acetolactate synthase.
Identifier: GO:1990610
Parent terms: is a enzyme regulator activity
Aspect: molecular function
Evidence codes: IEA electronic annotation; ISS sequence or structural similarity

Genes annotated directly (1):
- ilv6 (acetolactate synthase regulatory subunit Ilv6): enables, IEA; ISS (has input ilv1)
